Organism: Homo sapiens
Source: miEAA, miRTarBase mature

microRNAs (2):
- hsa-miR-122-5p
- hsa-miR-335-5p

microRNA set: CLEC11A
